Organism: Mus musculus
Source: MSigDB 2026.2.Mm, Mammalian Phenotype Ontology

Members (232):
Aak1, Abhd12, Abl2, Acsf2, Acsl6, Adgrv1, Adprm, Adra1d, Adra2a, Aebp2, Agtr2, Ankrd11, Ankrd24, Apobec1, Apoe, Arid1b, Arrdc1, Asic1, Aspa, Atp2b2, Atp8a2, Atp8b1, Baiap2l2, Barhl1, Bbs2,
Bicd1, Borcs7, C2cd2l, Cabp2, Cacfd1, Cacna1b, Cacna2d1, Cacna2d3, Cacng2, Cast, Cbarp, Cdh23, Cep128, Cep170b, Cep85l, Chd7, Chd8, Chst2, Cib2, Ckmt1, Cldn12, Clic5, Clpp, Clrn2, Cmya5,
Cnot6l, Colgalt2, Comt, Coro1c, Cox7a2l, Csmd1, Ctsa, Cuedc1, Cyfip2, Dhx9, Disc1, Dixdc1, Dlg4, Dnaja4, Dnajc5, Drd2, Drd3, Dst, Dvl1, Dynll2, Dyrk1b, Ednra, Eef1b2, Eftud2, Elmod1,
Endod1, Epg5, Eps8l2, Fam81a, Fbxo11, Fbxo2, Fbxo30, Fgf20, Fgf3, Fmr1, Fnip1, Foxo3, Foxp2, Fzd4, Gal3st1, Garin1a, Gcnt1, Gde1, Gipc3, Gpr61, Gramd1c, Gria1, Gria3, Gria4, Grxcr1,
Gsk3a, Hacd3, Hip1, Hipk3, Hmgn1, Htr1b, Idua, Il10ra, Il22, Kalrn, Kcne1, Kif13a, Kif3c, Klhdc7b, Klk5, Krtap8-1, Krtcap2, Letmd1, Lman2, Lmod3, Loxhd1, Mag, Marveld2, Mbp, Mecp2,
Mettl23, Mfng, Mir34a, Mpdz, Msi2, Mtmr2, Mto1, Muc5b, Myo1d, Myo6, Myo7a, Nacc1, Nav2, Naxe, Ndufs4, Nedd4l, Neurod2, Nin, Nlgn2, Nlgn3, Nr2f1, Nt5c2, Ntsr1, Ntsr2, Osbpl8,
Otof, Otud7a, Palm3, Pcyox1l, Pde4c, Pex5l, Phf14, Phf6, Pip5k1c, Pjvk, Plag1, Plcb1, Plekhf2, Plscr5, Pomk, Pou2af3, Pou4f3, Ppp2r5c, Prkd2, Prkn, Proser2, Prrt2, Prss54, Ptprg, Rab11fip3,
Rab11fip4, Rad51ap1, Rbm22, Rcor3, Relch, Rfxank, Rnf10, Rnf103, Rora, Rps6ka1, Rtn4, Runx2, Scamp2, Scamp5, Scn8a, Selenot, Shank3, Slc17a8, Slc9a4, Slitrk6, Sorbs2, Sox14, Sox21, Spg21, Sstr5,
Strbp, Stub1, Sun1, Tars3, Tbc1d9b, Tcf4, Thra, Tlcd3b, Tm2d2, Tmco6, Tmem145, Tmem51, Tmod2, Tmtc4, Tprn, Tram1, Trim67, Triobp, Tyrobp, Ucn, Upf3b, Usp31, Usp53, Vdr, Vgll3,
Wdsub1, Ypel3, Ywhaz, Zdhhc5, Zdhhc9, Zfp280d, Zfyve27

Gene list: MP_DECREASED_STARTLE_REFLEX
greater threshold or less severe reflex response to variable stimuli, often auditory; usually measured by amplitude of whole body flinch
Exact source: MP:0001489
